# aryl sulfotransferase activity

Organism: Caenorhabditis elegans
Source: Gene Ontology annotations
Aspect: molecular function
Evidence codes: IDA direct assay; IEA electronic annotation

Catalysis of the reaction: 3'-phosphoadenosine 5'-phosphosulfate + a phenol = adenosine 3',5'-bisphosphate + an aryl sulfate.

Genes annotated directly (1):
- ssu-1 (Sulfotransferase ssu-1): enables, IDA PMID:16567400; IDA PMID:16973616; IEA

Identifier: GO:0004062
Synonyms: aryl sulphotransferase activity
Parent terms: is a sulfotransferase activity
